# Breast_Wang05_60genes_ER-positive

Organism: Homo sapiens
Source: GeneSigDB
Tissue: Breast
Study organism: Human
Platform: affy_U133A
Source paper: PMID 15721472, ER-positive-60genes1

Table 3. 76-gene signature consisting of 60 genes for patients positive for oestrogen receptors (ER)

Genes (53):
TNFSF13 MMP23B NEURL1 CENPU TESPA1 DUSP4 ATAD2 H4C8 GOLM1 ARHGDIB NEFL LST1 FEN1 PHF11 ORC3 ABLIM1 EEF1A2 ZFP36L2 SUPT16H AC024270.1 YIF1A SLC35A1 CCNE2 METTL25B MAP4
CAPN2 PSMC2 CD44 PLK1 UCKL1 KPNA2 ACACB FKBP2 NCAPG2 OR12D2 CLN8 SMC4 IL18 CNKSR1 GTSE1 AP2A2 BICD1 ZCCHC8 MYRF PGAP6 TACC2 EIF4EBP3 ETV2 CBX3 C3
POLQ PPP1CC GFOD2
